Organism: Homo sapiens
Source: miEAA, NPInter precursor

microRNAs (38):
hsa-mir-203a, hsa-mir-206, hsa-mir-24-1, hsa-mir-137, hsa-mir-194-2, hsa-mir-181d, hsa-mir-98, hsa-mir-191, hsa-mir-4498, hsa-mir-4651, hsa-mir-148a, hsa-mir-181c, hsa-mir-32, hsa-mir-222, hsa-mir-148b, hsa-mir-122, hsa-mir-411, hsa-mir-3154, hsa-mir-1260b, hsa-mir-196a-2, hsa-mir-421, hsa-mir-4508, hsa-mir-30c-1, hsa-mir-578, hsa-mir-6807,
hsa-mir-325, hsa-mir-99b, hsa-mir-6766, hsa-mir-6838, hsa-mir-1260a, hsa-mir-150, hsa-mir-448, hsa-mir-29c, hsa-mir-107, hsa-mir-210, hsa-mir-320a, hsa-mir-4254, hsa-mir-216b

microRNA set: XIST
